AC-42
Homo sapiens, Probes & Drugs

Targets (14):
- ADRA1A (adrenoceptor alpha 1A): biochemical pActivity 7.75
- ADRA1B (adrenoceptor alpha 1B): biochemical pActivity 7.19
- ADRA1D (adrenoceptor alpha 1D): biochemical pActivity 7.4
- ADRA2A (adrenoceptor alpha 2A): biochemical pActivity 6.28
- ADRA2B (adrenoceptor alpha 2B): biochemical pActivity 6.08
- CHRM1 (cholinergic receptor muscarinic 1): agonist, allosteric modulator; biochemical pActivity 6.2; cellular pActivity 6.22
- CHRM2 (cholinergic receptor muscarinic 2): cellular pActivity 6.01
- CHRM3 (cholinergic receptor muscarinic 3): cellular pActivity 5.55
- CHRM4 (cholinergic receptor muscarinic 4): cellular pActivity 5.85
- CHRM5 (cholinergic receptor muscarinic 5): cellular pActivity 5.35
- DRD2 (dopamine receptor D2): biochemical pActivity 7.11
- DRD4 (dopamine receptor D4): biochemical pActivity 7.96
- HRH1 (histamine receptor H1): biochemical pActivity 6.21
- HTR1A (5-hydroxytryptamine receptor 1A): biochemical pActivity 6.55
